# Chromosome 11q trisomy

Organism: Homo sapiens
Source: Enrichr library Rare Diseases AutoRIF Gene Lists
Set type: genes associated with a disease
Resource: https://amp.pharm.mssm.edu/geneshot/

Genes (16):
BIRC3, C10orf90, CCND1, CD19, CD5, FLT3, KIT, KRAS, MYC, NPM1, NRAS, NTM, OPCML, PTER, PTS, RUNX1
